Organism: Macaca mulatta
Source: Gene Ontology annotations
Aspect: cellular component
Evidence codes: IBA biological aspect of ancestor; IEA electronic annotation

Genes annotated directly (5):
- PPP4R3A: part of, IBA; IEA
- PPP4C: part of, IEA
- PPP4R3B: part of, IEA; IBA
- PPP4R1: part of, IEA
- PPP4R2: part of, IEA; IBA

GO term: protein phosphatase 4 complex
A protein serine/threonine phosphatase complex formed by the catalytic subunit of protein phosphatase 4 plus one or more regulatory subunits.
Identifier: GO:0030289
Parent terms: is a protein serine/threonine phosphatase complex
